GYPC
Homo sapiens, Harmonizome dataset Pathway Commons Protein-Protein Interactions

glycophorin C (Gerbich blood group). Glycophorin C (GYPC) is an integral membrane glycoprotein. It is a minor species carried by human erythrocytes, but plays an important role in regulating the mechanical stability of red cells. A number of glycophorin C mutations have been described. The Gerbich and Yus phenotypes are due to deletion of exon 3 and 2, respectively. The Webb and Duch antigens, also known as glycophorin D, result from single point mutations of the glycophorin C gene. The glycophorin C protein has very little homology with glycophorins A and B. Alternate splicing results in multiple transcript variants. [provided by RefSeq, Feb 2012] (NCBI Entrez Gene Database, 2995)

Link: http://www.ncbi.nlm.nih.gov/gene/2995
Set type: interacting protein
Association: protein-protein associations from low-throughput or high-throughput protein-protein interaction data
Measurement: association by data aggregation

Genes (3):
- EPB41 (erythrocyte membrane protein band 4.1)
- MPP1 (MAGUK p55 scaffold protein 1)
- PDIA3 (protein disulfide isomerase family A member 3)
